G1 Phase
Homo sapiens, Harmonizome dataset Reactome Pathways 2014

The cell cycle 'gap' phase which is the interval between the completion of DNA segregation (usually by mitosis or meiosis) and the beginning of DNA synthesis. (Gene Ontology, GO_0051318)

Link: http://www.reactome.org/PathwayBrowser/#/R-HSA-69236
Set type: pathway

Genes (38):
CCND1, CCND2, CCND3, CCNH, CDK4, CDK6, CDK7, CDKN1A, CDKN1B, CDKN2A, CDKN2B, CDKN2C, CDKN2D, CKS1B, CUL1, E2F1, E2F2, E2F3, E2F4, E2F5, MNAT1, PPP2CA, PPP2CB, PPP2R1A, PPP2R1B,
PPP2R2A, PPP2R3B, RB1, RBL1, RBL2, RPS27A, SKP1, SKP2, TFDP1, TFDP2, UBA52, UBB, UBC
